microRNA set: LMO2
Species: Homo sapiens
Database: miEAA, TransmiR Transcription factors precursor

microRNAs (105):
hsa-mir-7854, hsa-mir-1229, hsa-mir-6835, hsa-mir-4316, hsa-mir-4457, hsa-mir-4645, hsa-mir-3154, hsa-mir-4539, hsa-mir-320b-2, hsa-mir-6513, hsa-mir-6874, hsa-mir-4744, hsa-mir-4672, hsa-mir-1200, hsa-mir-8074, hsa-mir-320e, hsa-mir-3690-1, hsa-mir-24-2, hsa-mir-3934, hsa-mir-23a, hsa-mir-6125, hsa-mir-4772, hsa-mir-3151, hsa-mir-4796, hsa-mir-4644,
hsa-mir-4437, hsa-mir-650, hsa-mir-7109, hsa-mir-628, hsa-mir-4507, hsa-mir-4489, hsa-mir-3157, hsa-mir-6769b, hsa-mir-6516, hsa-mir-4487, hsa-mir-5193, hsa-mir-6869, hsa-mir-199b, hsa-mir-4736, hsa-mir-6819, hsa-mir-7852, hsa-mir-150, hsa-mir-589, hsa-mir-4420, hsa-mir-4485, hsa-mir-596, hsa-mir-568, hsa-mir-4791, hsa-mir-7849, hsa-mir-6876,
hsa-mir-4688, hsa-mir-6785, hsa-mir-4648, hsa-mir-4677, hsa-mir-6832, hsa-mir-146a, hsa-mir-4276, hsa-mir-4706, hsa-mir-548aa-2, hsa-mir-6077, hsa-mir-6515, hsa-mir-4766, hsa-mir-5584, hsa-mir-1976, hsa-mir-3960, hsa-mir-6813, hsa-mir-6753, hsa-mir-5093, hsa-mir-6732, hsa-mir-3155a, hsa-mir-6847, hsa-mir-874, hsa-mir-425, hsa-mir-126, hsa-mir-6741,
hsa-mir-27a, hsa-mir-3142, hsa-mir-3908, hsa-mir-612, hsa-mir-1205, hsa-mir-6504, hsa-mir-7848, hsa-mir-191, hsa-mir-4425, hsa-mir-3945, hsa-mir-4538, hsa-mir-1-1, hsa-mir-223, hsa-mir-497, hsa-mir-6080, hsa-mir-2861, hsa-mir-5698, hsa-mir-548f-5, hsa-mir-4537, hsa-mir-142, hsa-mir-195, hsa-mir-619, hsa-mir-6771, hsa-mir-648, hsa-mir-5582,
hsa-mir-12114, hsa-mir-3186, hsa-mir-133a-2, hsa-mir-7156, hsa-mir-5696
